regulation of phosphorus metabolic process
Mus musculus, Gene Ontology annotations

Any process that modulates the frequency, rate or extent of the chemical reactions and pathways involving phosphorus or compounds containing phosphorus.

Identifier: GO:0051174
Synonyms: regulation of phosphorus metabolism
Parent terms: is a regulation of metabolic process
Regulates: regulates phosphorus metabolic process
Child terms with annotated genes: regulation of nucleotide metabolic process (101); positive regulation of phosphorus metabolic process (89); negative regulation of phosphorus metabolic process (45); regulation of inositol phosphate biosynthetic process (20); regulation of acyl-CoA biosynthetic process (11); regulation of UDP-N-acetylglucosamine biosynthetic process (1); regulation of phospholipid metabolic process (46)
Aspect: biological process
Evidence codes: IGI genetic interaction; IMP mutant phenotype

Genes annotated directly (3):
- Fam20c (FAM20C, golgi associated secretory pathway kinase): acts upstream of or within, IMP PMID:22615579
- Fgfr1 (fibroblast growth factor receptor 1): acts upstream of or within, IGI with Fgfr4 PMID:24259513
- Fgfr4 (fibroblast growth factor receptor 4): acts upstream of or within, IGI with Fgfr1 PMID:24259513

Further genes annotated to more specific terms (176):
Prkag3, Arf1, Nqo1, Il4, Ddit4, Uchl1, Igf1, Actn3, Fabp3, Sirt4, Prkcd, Prkaa2, Prkg1, Spata18, Hnf1a, Lpcat1, Arrb1, Cbfa2t3, Acsl3, Apoc1, Pth1r, Adcyap1r1, Erbb4, Ogt, Macroh2a1,
Idh1, Sirt6, Rab38, Rptor, Tmsb4x, Phb2, Vcp, Pdpr, Fbp1, Ppara, Htr2c, Pla2g6, Ntsr1, Tspo, Mlst8, Bend3, Ifng, Htr2a, Eno1, Mtmr2, Stat3, Adgrf5, Plcd1, Nupr1, Prkaca,
Mlxipl, Mas1, Mtmr1, Snca, Pfkfb1, Htr2b, Enpp7, Gper1, Eif6, Pgk1, Pdk1, Plek, Src, Lpin1, Gpd1, Antkmt, Atpsckmt, Trem2, Pdgfb, Capn2, Git1, Abca2, Bckdk, Avpr1b, Pdk4,
Pth, Psen1, Pdk3, Prkag1, Mtch2, Mtmr3, Pdgfa, Esrrb, Aldob, Sphk2, Adora2b, Prkaa1, Ins2, Adcy10, Trex1, Ppp2ca, Hsd11b1, Zbtb20, Mfsd2a, Slc2a6, Me1, Ldlr, Gck, Myog, Slc4a1,
Tigar, Lhcgr, Ep300, Scarb1, Map2k1, Flcn, Dnm1l, Trp53, Fis1, Pitpnm1, Slc4a4, Fdx1, Zbtb7a, Bcl2l1, Ins1, Scp2, Myh9, Arl2, Trim63, Prkag2, Slc25a12, Pdk2, Rd3, Mir1a-1, Amdhd2,
App, Prkn, Gnb3, Pid1, Ncor1, Lacc1, Bscl2, Hpca, Cd244a, Abca3, Grpel2, Dnajc30, Apoc2, Nr1h4, Jmjd8, Ptafr, P2rx7, Arnt, Pcx, P2ry1, Il3, Myc, Mir1a-2, Ndufc2, Chp1,
Dnajc19, Guca1a, Pou1f1, Dgkh, Entpd1, Grk2, Plch2, P2ry6, Pdp1, Tpk1, Chrm5, Tafazzin, Hif1a, Me2, Pla2g5, Gapdhs, Prxl2c, Parp1, Pitpnm2, Ier3, Mtor, Atp5if1, Hdac4, Mtmr9, Insr,
Ppargc1a
